Gene list: Bronchioalveolar Stem Cell (id:77)
Species: Homo sapiens
Database: Enrichr library HuBMAP ASCT plus B augmented w RNAseq Coexpression
Set type: marker genes of a cell type
Resource: https://hubmapconsortium.github.io/ccf-asct-reporter/

Genes (98):
SCGB3A1 ANKRD66 DNAI1 APOBEC4 SDR16C5 CFAP126 TUBA4B MAP3K19 CFAP100 AMY1C DNAI2 AQP5 CATSPERD CFAP43 DNAH9 AQP4 STOML3 MROH9 C16orf89 CFAP52 CFAP141 SERPINB3 SLC6A14 CFAP65 TTC29
CXCL17 TEX26 BPIFA1 DUOX1 MS4A8 SFTPA1 LRRC10B CFAP77 LDLRAD1 WFDC2 AKAP14 SFTA2 FMO2 HSPD1P21 GAS2L2 CYP2B7P SFTA3 GSTA3 SCGB1A1 ZBBX SFTPD GGTLC1 SFTPA2 WFDC6 LRRC71
SPMIP6 SERPINB11 ATP13A4 C1orf87 KRT16P2 CLXN CIMIP1 SFTPC DUOXA1 CFAP276 CAPSL SLC34A2 C6orf118 RSPH1 SNTN BPIFB1 CIMIP6 MORN5 DRC1 C11orf97 KRT4 NKX2-1 CD164L2 MSMB AGR3
SFTPB SPAG6 ADH7 CYP4B1 CFAP144 CCDC60 VWA3B EPPIN-WFDC6 SPATS1 CYP2A13 CYP2F1 TEKT1 C11orf16 C7orf57 LGI3 CFAP90 VWA3A TMEM190 DYNLRB2 ERICH3 SPEF1 FAM216B WDR38
